# GOMF_HISTONE_H4K20ME2_READER_ACTIVITY

Organism: Mus musculus
Source: MSigDB 2026.2.Mm, GO molecular function

histone H4K20me2 reader activity

Members (6):
- Kdm4a (lysine (K)-specific demethylase 4A)
- L3mbtl1 (L3MBTL1 histone methyl-lysine binding protein)
- L3mbtl2 (L3MBTL2 polycomb repressive complex 1 subunit)
- Mbtd1 (mbt domain containing 1)
- Trp53bp1 (transformation related protein 53 binding protein 1)
- Ttll12 (tubulin tyrosine ligase-like family, member 12)

Exact source: GO:0140005
